Organism: Schizosaccharomyces pombe
Source: PomBase single-locus phenotype annotations

Genes whose perturbation gives this phenotype (3):
- ago1 (argonaute): ago1delta (deletion, microscopy) PMID:40063661
- clr4 (histone lysine H3-K9 methyltransferase (Suv39) Clr4): clr4delta (deletion, microscopy) PMID:40063661
- rik1 (CLRC ubiquitin ligase complex WD repeat protein Rik1): rik1delta (deletion, microscopy) PMID:40063661

Phenotype: normal stress granule assembly during glucose starvation
A cellular process phenotype in which stress granule assembly is normal (i.e. indistinguishable from wild type) when the cell is subject to glucose starvation.
Identifier: FYPO:0008414
Parent terms: is a normal cellular process during vegetative growth
